Gene set: BAR domain
Species: Homo sapiens
Database: Harmonizome dataset InterPro Predicted Protein Domain Annotations
Link: https://www.ebi.ac.uk/interpro/entry/IPR004148
Set type: protein domain
Association: protein-protein domain associations by sequence similarity to domain signatures
Measurement: association by computational motif search

Genes (16):
- AMPH (amphiphysin)
- ARHGAP17 (Rho GTPase activating protein 17)
- ARHGAP44 (Rho GTPase activating protein 44)
- ARHGEF37 (Rho guanine nucleotide exchange factor 37)
- ARHGEF38 (Rho guanine nucleotide exchange factor 38)
- BIN1 (bridging integrator 1)
- BIN2 (bridging integrator 2)
- BIN3 (bridging integrator 3)
- DNMBP (dynamin binding protein)
- SH3BP1 (SH3 domain binding protein 1)
- SH3GL1 (SH3 domain containing GRB2 like 1, endophilin A2)
- SH3GL2 (SH3 domain containing GRB2 like 2, endophilin A1)
- SH3GL3 (SH3 domain containing GRB2 like 3, endophilin A3)
- SH3GLB1 (SH3 domain containing GRB2 like, endophilin B1)
- SH3GLB2 (SH3 domain containing GRB2 like, endophilin B2)
- SNX30 (sorting nexin family member 30)
